Organism: Mus musculus
Source: CellMarker 2.0
Tissue: Conjunctiva
Condition: normal

Marker genes (3):
- Ccl5 (C-C motif chemokine ligand 5): experiment (PMID 35361907)
- Gzma (granzyme A): experiment (PMID 35361907)
- AZW112010: experiment (PMID 35361907)

Cell type: Natural killer cell, Conjunctiva
Cell Ontology: CL:0000623
Papers: Single-cell transcriptional profiling of murine conjunctival immune cells reveals distinct populations expressing homeostatic and regulatory genes. Mucosal immunology 2022 (PMID 35361907)
